positive regulation of mitochondrial fission
Aspergillus nidulans FGSC A4, Gene Ontology annotations

Any process that increases the rate, frequency or extent of mitochondrial fission. Mitochondrial fission is the division of a mitochondrion within a cell to form two or more separate mitochondrial compartments.

Identifier: GO:0090141
Synonyms: positive regulation of mitochondrial division
Parent terms: is a positive regulation of organelle organization; is a positive regulation of developmental process; is a regulation of mitochondrial fission
Regulates: positively regulates mitochondrial fission
Aspect: biological process
Evidence codes: IEA electronic annotation

Genes annotated directly (1):
- capA (adenylate cyclase-binding protein): involved in, IEA
